# long-chain fatty acid biosynthetic process

Organism: Rattus norvegicus
Source: Gene Ontology annotations
Aspect: biological process
Evidence codes: IBA biological aspect of ancestor; IDA direct assay; IEA electronic annotation; ISO sequence orthology; ISS sequence or structural similarity

The chemical reactions and pathways resulting in the formation of a long-chain fatty acid. A long-chain fatty acid has an aliphatic tail containing 13 to 22 carbons.

Genes annotated directly (7):
- Acsbg1 (acyl-CoA synthetase bubblegum family member 1): involved in, IDA PMID:11381125; IBA
- Acsbg2 (acyl-CoA synthetase bubblegum family member 2): involved in, IBA
- Acsbg3 (acyl-CoA synthetase bubblegum family member 3): involved in, IBA
- Asah2 (N-acylsphingosine amidohydrolase 2): involved in, IBA
- Elovl6 (ELOVL fatty acid elongase 6): involved in, ISS; ISO
- Gstm4 (glutathione S-transferase mu 4): involved in, ISS; IEA; ISO
- Ltc4s (leukotriene C4 synthase): involved in, ISS; ISO

Genes annotated directly: acts upstream of or within, ISO (4):
- Qki (QKI, KH domain containing RNA binding)
- Fads1 (fatty acid desaturase 1)
- Myo5a (myosin VA)
- Plp1 (proteolipid protein 1)

Further genes annotated to more specific terms (11):
- Alox15b (arachidonate 15-lipoxygenase, type B)
- Gstp1 (glutathione S-transferase pi 1)
- Aloxe3 (arachidonate epidermal lipoxygenase 3)
- Gstm7 (glutathione S-transferase, mu 7)
- Gstm2 (glutathione S-transferase mu 2)
- Alox12 (arachidonate 12-lipoxygenase, 12S type)
- Alox12b (arachidonate 12-lipoxygenase, 12R type)
- Gstm1 (glutathione S-transferase mu 1)
- Acot7 (acyl-CoA thioesterase 7)
- Alox15 (arachidonate 15-lipoxygenase)
- Alox5 (arachidonate 5-lipoxygenase)

Identifier: GO:0042759
Synonyms: long-chain fatty acid anabolism; long-chain fatty acid biosynthesis; long-chain fatty acid formation; long-chain fatty acid synthesis
Parent terms: is a long-chain fatty acid metabolic process; is a fatty acid biosynthetic process
Child terms with annotated genes: hepoxilin biosynthetic process (9); palmitic acid biosynthetic process (1); leukotriene A4 biosynthetic process (1); lipoxin A4 biosynthetic process (3); lipoxin B4 biosynthetic process (1)
